Organism: Mus musculus
Source: Alliance of Genome Resources curated wild-type expression
Aspect: anatomical structure

Genes expressed here (9):
- Arid5b (AT-rich interaction domain 5B): (TS21, RNA in situ) PMID:11404092
- Fgfr2 (fibroblast growth factor receptor 2): (TS21, RNA in situ) PMID:19389375
- Jun (Jun proto-oncogene, AP-1 transcription factor subunit): (TS22, immunohistochemistry) PMID:24055172
- Kcnj14 (potassium inwardly-rectifying channel, subfamily J, member 14): (TS23, RNA in situ) PMID:21267068
- Mapk1 (mitogen-activated protein kinase 1): (TS22, immunohistochemistry) PMID:24055172
- Mapk3 (mitogen-activated protein kinase 3): (TS22, immunohistochemistry) PMID:24055172
- Pou3f3 (POU domain, class 3, transcription factor 3): (TS23, RNA in situ) PMID:21267068
- Tbx18 (T-box18): (TS23, RNA in situ) PMID:21267068
- Tmem100 (transmembrane protein 100): (TS23, RNA in situ) PMID:21267068

Further genes annotated to more specific terms (14):
- Enpp2 (ectonucleotide pyrophosphatase/phosphodiesterase 2)
- Fgf10 (fibroblast growth factor 10)
- Lgr4 (leucine-rich repeat-containing G protein-coupled receptor 4)
- Lrrtm1 (leucine rich repeat transmembrane neuronal 1)
- Nr3c1 (nuclear receptor subfamily 3, group C, member 1)
- Osr2 (odd-skipped related 2)
- Pdgfa (platelet derived growth factor, alpha)
- Pdgfra (platelet derived growth factor receptor, alpha polypeptide)
- Prrx2 (paired related homeobox 2)
- Ptch1 (patched 1)
- Runx1 (runt related transcription factor 1)
- Runx3 (runt related transcription factor 3)
- Shh (sonic hedgehog signaling molecule)
- Tbx2 (T-box 2)

Structure: upper eyelid
Identifier: EMAPA:17834
Parent terms: part of eyelid
Child terms with annotated genes: upper eyelid epithelium (8); upper eyelid mesenchyme (13)
